# CRABP2

Organism: Homo sapiens
Source: Harmonizome dataset Pathway Commons Protein-Protein Interactions
Set type: interacting protein
Association: protein-protein associations from low-throughput or high-throughput protein-protein interaction data
Measurement: association by data aggregation

cellular retinoic acid binding protein 2. This gene encodes a member of the retinoic acid (RA, a form of vitamin A) binding protein family and lipocalin/cytosolic fatty-acid binding protein family. The protein is a cytosol-to-nuclear shuttling protein, which facilitates RA binding to its cognate receptor complex and transfer to the nucleus. It is involved in the retinoid signaling pathway, and is associated with increased circulating low-density lipoprotein cholesterol. Alternatively spliced transcript variants encoding the same protein have been found for this gene.[provided by RefSeq, Dec 2010] (NCBI Entrez Gene Database, 1382)

Genes (11):
PDHX, PDHA1, CCND3, UBC, PDHB, DLAT, UBE2I, CDK2, DLD, SUMO2, SUMO3

Link: http://www.ncbi.nlm.nih.gov/gene/1382
